Structure: ABprpppaap
Species: Caenorhabditis elegans
Database: WormBase anatomy annotations
Description: embryonic cell
Identifier: WBbt:0005851
Parent terms: is a embryonic cell

Genes expressed here (7):
- egl-18 (Putative transcription factor egl-18): WBPaper00004833
- elt-6 (Transcription factor elt-6): WBPaper00004833
- F21D5.9 (C2H2-type domain-containing protein): WBPaper00040986
- fkh-4 (Forkhead box protein fkh-4): WBPaper00040986
- hcp-3 (Histone H3-like centromeric protein hcp-3): uncertain, WBPaper00005281
- R144.3 (C2H2-type domain-containing protein): WBPaper00040986
- ten-1 (EGF-like domain-containing protein;Teneurin-1;Tox-GHH domain-containing protein): WBPaper00025239
